# Phospholipid biosynthesis

Organism: Homo sapiens
Source: Human Protein Atlas

Genes (46):
- ABHD5 (abhydrolase domain containing 5, lysophosphatidic acid acyltransferase)
- AGPAT1 (1-acylglycerol-3-phosphate O-acyltransferase 1)
- AGPAT2 (1-acylglycerol-3-phosphate O-acyltransferase 2)
- AGPAT3 (1-acylglycerol-3-phosphate O-acyltransferase 3)
- AGPAT4 (1-acylglycerol-3-phosphate O-acyltransferase 4)
- AGPAT5 (1-acylglycerol-3-phosphate O-acyltransferase 5)
- CDIPT (CDP-diacylglycerol--inositol 3-phosphatidyltransferase)
- CDS1 (CDP-diacylglycerol synthase 1)
- CDS2 (CDP-diacylglycerol synthase 2)
- CEPT1 (choline/ethanolamine phosphotransferase 1)
- CHKA (choline kinase alpha)
- CHKB (choline kinase beta)
- CHPT1 (choline phosphotransferase 1)
- CRLS1 (cardiolipin synthase 1)
- ETNK1 (ethanolamine kinase 1)
- ETNK2 (ethanolamine kinase 2)
- GPAM (glycerol-3-phosphate acyltransferase, mitochondrial)
- GPAT2 (glycerol-3-phosphate acyltransferase 2, mitochondrial)
- GPAT3 (glycerol-3-phosphate acyltransferase 3)
- GPAT4 (glycerol-3-phosphate acyltransferase 4)
- ISYNA1 (inositol-3-phosphate synthase 1)
- LCLAT1 (lysocardiolipin acyltransferase 1)
- LPCAT1 (lysophosphatidylcholine acyltransferase 1)
- LPCAT2 (lysophosphatidylcholine acyltransferase 2)
- LPCAT3 (lysophosphatidylcholine acyltransferase 3)
- LPCAT4 (lysophosphatidylcholine acyltransferase 4)
- LPGAT1 (lysophosphatidylglycerol acyltransferase 1)
- MBOAT1 (membrane bound glycerophospholipid O-acyltransferase 1)
- MBOAT2 (membrane bound glycerophospholipid O-acyltransferase 2)
- MBOAT7 (membrane bound acylglycerophosphatidylinositol O-acyltransferase MBOAT7)
- PCYT1A (phosphate cytidylyltransferase 1A, choline)
- PCYT1B (phosphate cytidylyltransferase 1B, choline)
- PCYT2 (phosphate cytidylyltransferase 2, ethanolamine)
- PEMT (phosphatidylethanolamine N-methyltransferase)
- PGS1 (phosphatidylglycerophosphate synthase 1)
- PISD (phosphatidylserine decarboxylase)
- PNPLA3 (patatin like domain 3, 1-acylglycerol-3-phosphate O-acyltransferase)
- PTDSS1 (phosphatidylserine synthase 1)
- PTDSS2 (phosphatidylserine synthase 2)
- PTPMT1 (protein tyrosine phosphatase mitochondrial 1)
- SELENOI (selenoprotein I)
- SERAC1 (serine active site containing 1)
- SERINC1 (serine incorporator 1)
- SERINC4 (serine incorporator 4)
- SERINC5 (serine incorporator 5)
- TAMM41 (TAM41 mitochondrial translocator assembly and maintenance homolog)
